trehalose biosynthetic process
Dictyostelium discoideum, Gene Ontology annotations

The chemical reactions and pathways resulting in the formation of trehalose, a disaccharide that consists of two molecules of glucose and is isomeric with sucrose.

Identifier: GO:0005992
Synonyms: mycose biosynthesis; mycose biosynthetic process; mykose biosynthesis; mykose biosynthetic process; trehalose anabolism; trehalose biosynthesis
Parent terms: is a trehalose metabolic process; is a disaccharide biosynthetic process
Aspect: biological process
Evidence codes: IBA biological aspect of ancestor; IEA electronic annotation

Genes annotated directly (3):
- tpsC (alpha,alpha-trehalose-phosphate synthase): involved in, IEA; IBA
- tpsA (alpha,alpha-trehalose-phosphate synthase): involved in, IEA; IBA
- tpsB (alpha,alpha-trehalose-phosphate synthase): involved in, IEA; IBA
